microRNA set: HLA-DOB
Species: Homo sapiens
Database: miEAA, miRTarBase mature

microRNAs (9):
hsa-miR-188-3p, hsa-miR-616-3p, hsa-miR-497-3p, hsa-miR-1260a, hsa-miR-4301, hsa-miR-513b-3p, hsa-miR-7844-5p, hsa-miR-3156-3p, hsa-miR-1260b
